Organism: Homo sapiens
Source: miEAA, NPInter mature

microRNAs (1):
- hsa-miR-486-3p

microRNA set: HAP1
